# cel-miR-1819

Organism: Caenorhabditis elegans
Source: TargetScan Worm 6.2
Method: predicted from conserved seed matches in 3' UTRs; 8mer sites are usually the strongest, then 7mer-m8 and 7mer-A1

Predicted targets with a conserved site (405):
nex-1, sftd-3, mlk-1, npp-8, vha-13, acs-1, nssp-84, npr-41, glt-6, aakb-2, H27A22.1, pssy-1, gcs-1, F49C12.12, tth-1, mpk-1, syd-2, C48B6.10, T20B12.7, fbn-1, gly-13, unc-18, lin-14, R06C1.4, pap-1,
C17E4.10, Peroxidase, mrp-6, trpp-3, ZK863.8, nnt-1, oaz-1, aps-3, C14A4.12, sdn-1, emc-6, alh-4, zyx-1, nosr-1, bar-1, Y54G2A.26, dbd-5, T24G10.2, raga-1, pacs-1, copb-2, ras-2, F09E5.8, pole-3, ifb-2,
kpc-1, F59C12.3, T05B4.12, frpr-6, faxc-1, ben-1, cky-1, T10B10.4, R07E4.1, jmjd-5, dhs-17, lgc-47, C03H12.1, pde-2, nlp-67, ceh-37, C06G1.5, cdgs-1, Y32F6B.1, T10H10.2, gpx-5, ZK829.9, R11G10.4, egl-27, pkc-1,
mec-8, transpeptidase, D2045.7, pept-3, selt-1.1, K09E2.3, F30A10.3, asd-2, gcy-28, F31E8.4, phat-5, eat-6, gly-3, scpl-3, F17C11.4, F09F7.5, lin-26, F47F2.1, C33C12.10, nhr-71, kin-20, pqn-67, rga-2, memo-1, patr-1,
F37A8.5, nep-1, pst-2, Y57G11C.8, R02E12.5, frm-4, AH9.1, ndrr-2, snb-1, apb-3, gon-2, rop-1, dpsm-1, Y69H2.3, C36B7.6, ttyh-1, pqn-73, F40E10.5, cebp-1, pitr-1, adt-2, gck-4, T18D3.9, wdr-37, ipla-7,
C09D4.4, dbt-1, molo-1, ZK816.1, sqst-1, lact-3, T07D4.2, vha-20, T05B4.10, ntfc-1, F49H12.4, mct-6, F17C11.1, K10B3.5, F32B5.7, mfsd-10, mom-5, F52F12.9, rbc-1, unc-44, ztf-11, lin-33, dtmk-1, oac-46, C48E7.1,
glb-16, fkh-2, T06F4.1, nlp-53, ttll-5, ifa-4, saps-1, sek-1, Y49G5B.1, aakg-4, F45E1.1, rnf-5, alh-9, idh-1, hyl-2, C09D4.1, T05B4.9, C06E7.4, T02G5.7, F54C8.7, daf-5, F14H12.3, skr-19, F52G3.1, cuticlin,
smk-1, kin-29, ace-3, pqn-63, C11D2.4, egl-8, somi-1, vha-8, T23F11.4, apa-2, stn-1, ZC328.3, unc-33, K02E10.7, T24B8.7, ttr-53, plc-3, vha-16, ace-1, ser-4, F38E9.1, prx-14, dhhc-6, chs-2, ooc-5,
nrfl-1, nfki-1, hmg-1.2, dyc-1, aco-2, dct-1, guk-1, cutl-24, ZK652.8, C05G5.3, T25B9.3, asns-2, ets-4, daf-16, T26C12.1, skat-1, chn-1, synaptobrevin, F35H12.6, lir-3, fipp-1, ddb-1, gakh-1, abts-3, tmc-1,
tex-2, myrf-2, T01G1.2, ced-3, serp-1.2, arx-7, K03H1.7, Y59E9AL.4, klp-4, C04F12.8, nhr-1, aipr-1, gcn-2, cbs-1, F43C9.2, egl-44, dhhc-14, ZC449.7, F55G1.1, hpo-18, scl-3, D2092.6, rpia-1, snf-11, C15H9.4,
ZK632.10, let-363, nos-3, lag-2, flp-10, F10E9.3, lst-1, gen-1, rab-14, gras-1, tmyb-1, cwn-2, magu-2, larp-5, cogc-5, vha-12, mig-39, D1054.9, gut-2, F58G1.7, cec-3, vha-10, sex-1, uda-1, T05C1.1,
unk-1, blos-2, hpl-2, E01G6.2, mex-3, ttx-1, egl-46, pho-5, C52B9.4, ntl-4, ZK973.9, gmeb-2, ZC116.1, rga-9, tbc-6, tiar-1, F58D5.5, H14A12.3, F52D10.6, vps-54, zip-8, snf-3, perm-3, rfk-1, C06E4.2,
T08D2.6, ptr-16, Y97E10AR.6, vha-17, npp-7, emc-1, nssp-16, nhr-23, B0495.7, sma-9, bckd-1B, mxl-3, tes-1, vha-9, gpa-7, grl-4, cdh-9, K08E7.6, ptr-24, tsp-1, vha-14, unc-11, cebp-2, sup-17, unc-23,
K10D3.4, C48B4.3, chdp-1, F57G12.1, aakb-1, T19A5.3, blmp-1, Transketolase, lron-11, catp-7, F21D5.5, npr-23, SR-famC, T23B5.3, F33E11.3, B0403.3, R148.5, egl-36, npr-40, ric-4, emc-2, pptr-2, phospholipase, twk-7, R08C7.12,
ncs-2, vha-2, hpk-1, cnc-2, F44E2.8, pfn-2, cht-1, F09G8.7, mob-4, che-14, acly-1, exc-7, M106.8, C38H2.2, sax-2, clc-2, F49C12.11, cpg-22, cal-4, dpy-2, flad-1, F13B12.6, best-23, tbc-7, nssp-70,
bcl-7, unc-7, W02D3.4, sms-1, hpo-35, vha-11, nep-26, vha-3, C24A3.2, vha-19, frm-8, ncx-1, vha-5, jun-1, lgc-50, lin-59, F25B3.2, chup-1, F49E2.5, aex-4, vha-1, cal-1, mig-38, mlc-1, phat-4,
phb-2, wrt-10, popl-7, chitinase, tsp-9
